Organism: Drosophila melanogaster
Source: Gene Ontology annotations
Aspect: biological process
Evidence codes: IBA biological aspect of ancestor

Genes annotated directly: involved in, IBA (6):
- Mtr3 (Mtr3)
- Rrp4 (Rrp4)
- Rrp40 (Ribosomal RNA processing 40)
- Rrp46 (Rrp46)
- Rrp6 (Rrp6)
- Ski6 (Ski6)

GO term: poly(A)-dependent snoRNA 3'-end processing
Any process involved in forming the mature 3' end of a snoRNA molecule linked to prior polyadenylation of the 3'-end of the precursor snoRNA.
Identifier: GO:0071051
Synonyms: polyadenylation-dependent snoRNA 3'-end processing
Parent terms: is a sno(s)RNA 3'-end processing
